Transcription factor: AT4G27240
Species: Arabidopsis thaliana
Database: AGRIS AtRegNet

Confirmed direct targets, PMID 25533953 (2):
- GUT2 (Exostosin family protein)
- PHB (Homeobox-leucine zipper family protein / lipid-binding START domain-containing protein)
